# establishment of meiotic spindle orientation (GO:0051296)

Organism: Caenorhabditis elegans
Source: WormEnrichr library Coexpression Predicted GO Biological Process 2018
Set type: genes predicted for the term from their co-expression with genes already linked to it

Genes (200):
vps-54, phka-1, sax-2, cua-1, egl-45, let-363, cls-2, nsun-2, set-9, mlst-8, cbp-1, luc-7L3, vps-13D, klp-18, cmtr-1, math-33, npp-10, rpn-2, R05D3.12, daf-2, trr-1, nmy-2, isw-1, F46F11.1, sma-1,
ears-1, lin-13, dna-2, ints-2, arid-1, tat-5, prp-8, uba-2, set-16, smgl-1, prg-1, npp-21, him-1, soap-1, marc-6, rod-1, mep-1, ego-2, zyg-9, F55F10.1, ubr-1, gex-3, vars-1, rbc-1, sec-16A.1,
hrde-1, evl-14, wrn-1, smg-1, iars-1, mdt-17, ego-1, tpp-2, gcn-1, apc-17, hsp-90, hpo-11, psme-4, npp-14, nrde-2, unc-40, dhc-1, cul-3, rme-8, sel-2, vps-50, atm-1, hcp-1, rrf-3, cand-1,
mel-28, Y59C2A.2, thoc-2, rgr-1, Y45F10D.7, lars-1, msh-6, mrck-1, vps-11, spt-5, rict-1, copa-1, npp-6, gcn-2, snf-6, lpd-3, fln-1, top-2, apc-1, scc-2, let-765, ced-7, rga-3, htp-3, dis-3,
alkb-8, dcr-1, xpd-1, sdc-3, par-4, rtel-1, daf-15, Y54E10A.11, chc-1, scc-3, pifk-1A, bmk-1, sep-1, smg-3, F10G7.10, pold-1, par-3, ints-1, tat-3, sqv-6, sftb-1, tim-1, lin-36, plx-1, tra-2,
mtk-1, top-3B, wnk-1, xpc-1, pmr-1, vab-1, rin-1, mrp-7, eel-1, cpsf-1, polq-1, tbc-9, taf-6.2, sin-3, vps-18, Y48C3A.20, nhl-2, ama-1, spd-5, ttc-7, Y54E2A.4, uso-1, parg-1, msh-5, rabx-5,
smc-4, gap-3, icp-1, thoc-1, ubr-5, rde-12, rde-1, tbcd-1, wve-1, agef-1, npp-15, sart-3, M04F3.5, epg-5, tftc-1, ocrl-1, znfx-1, cogc-1, pad-1, hcp-2, snrp-200, emb-5, zyg-8, lin-38, let-711,
hecd-1, hgap-2, met-2, sfa-1, lex-1, npp-3, ssl-1, taf-1, pigk-1, toe-1, depd-5, klp-19, R06F6.8, sax-7, vps-15, rga-4, cars-1, catp-6, smgl-2, pezo-1, pole-1, atl-1, mut-7, gop-1, dhhc-8
